Transcription factor: RFX2 (regulatory factor X2)
Species: Homo sapiens
Database: ChEA3 tissue library, circulatory
Content: genes co-expressed with the factor in samples of this tissue

Co-expressed genes (300):
ENDOV, ARID5A, FLT3LG, STX11, FCHO1, MARCHF9, PPP2R2D, HEXD, TFEB, PEX39, HSD11B1L, ZNF517, ENO3, RDH13, GNGT2, NINJ1, ZFYVE28, KMT5C, SDCBP2, LIME1, CCDC57, SYNGR1, TNFSF9, AL365202.1, SCTR,
TTC6, MED9, RP11-235E17.2, ZNF821, RP11-314N13.10, IQCC, STARD10, PI4KAP1, RHBDF2, SLC22A20P, RPL13AP20, PI4KAP2, CCDC40, LRRC56, NCBP2AS2, SULT1A3, CH507-9B2.1, EIF4EBP3, DEPDC5, MZT2A, ISG20, COX19, NFKBIE, ZNF599, EPOP,
TRAF1, ZNF34, FBXL15, DUSP8, CLK3, CARD14, GPAA1P2, RILPL2, MCRIP2, ARRDC2, AFG3L1P, SHF, RGL4, RP11-347C12.3, ABHD14A, CCDC174, TLE6, PNRC1, RP11-347C12.1, RP11-192H23.4, AP000347.4, TRBC2, SPSB3, OXLD1, MGAT5B,
PLPPR3, VPS37D, DENND6B, NYAP1, LCAT, GAPDHP45, SIGIRR, SLC2A8, EPHB6, PLEKHO1, TRAF2, ITGA2B, GOLGA6L9, GDF1, NPIPB11, LRRC24, QTGAL, HSD17B1, HAGHL, BCRP2, JMJD6, STX16-NPEPL1, ARHGAP45, LYSMD4, GGA1,
ANKMY1, DPH1, UNC13D, COMTD1, FRS3, ZBTB48, ZFHX2, ACBD4, LPAR2, SLC16A5, NOXA1, CWC25, BRD1, KIF12, P2RX4, PHOSPHO1, SEMA4A, GSTT2, GPAA1P1, EEF1DP4, NANOS3, PRAP1, ELL, CYTH1, FNDC11,
REX1BD, KIF28P, ZNF767P, ANGPTL4, PLEKHF1, MUTYH, TMEM74B, F8A2, ABCB9, CTD-2135J3.4, LSMEM1, ACSF2, FGF22, C19orf81, RP11-34P13.15, GTSF1, GP6, DTX2, PHLPP1, ALOX12, COA8, FAM238B, PPP2R3B, TSPEAR, SCIMP,
RNASET2, PHF1, KRTAP5-2, AC018755.16, TRAPPC5, HOOK2, IGSF23, TMEM91, ANKRD33B, RP11-302M6.4, PLEKHM1P1, FAM86B3P, SLC8B1, FAM131A, CEACAM21, LMTK3, P4HTM, C16orf95, CHCHD10, PCSK4, CARD19, CLBA1, TECRP1, HBQ1, COLQ,
SLX1A, HSD17B1P1, CPVL, GRID2IP, ANKRD37, NELFA, PASK, ASPSCR1, TEKT2, RP11-178C3.8, CAPN10, TBC1D3, RP11-290H9.2, VMAC, B9D2, ODAD3, ZNF581, SLC23A3, DUX4L50, TYMP, HEXIM2, ENKD1, ERICH1, PLCH2, RP11-599B13.6,
RP11-100G15.7, HLA-DRA, RP9P, PANO1, LSM10, RRP7BP, ZNF815P, KCNAB2, POLM, PLBD1, KRTAP5-1, ZNF324, CCDC157, RNASE10, SNX15, RGS14, HYAL3, KCNN1, FHAD1, XRCC3, MIGA2, IL2RB, ELFN2, APBA3, PVRIG2P,
CCDC183, C19orf44, PIGH, PLEKHH3, MYCBPAP, CHAD, BIN3, RP4-570O12.2, CTU1, RP11-606M12.1, GAMT, DPM3, CEACAM19, RP9, UQCC4, AC093838.4, DNASE1L2, LTB, ILKAP, CARD9, APOA2, GNPTG, HCFC1R1, PCDHGC4, AC007881.4,
OR10AC1, HLA-DPA1, DRC7, RPP21, TPPP3, P2RY8, CROCCP2, IDUA, TMEM240, TEN1, RILP, STKLD1, ZNF554, MSH5, BANP, RECQL5, SLC68A1, BAD, BTG1, NARF, UCN, CAPG, TSC22D2, CIMAP1B, RP11-793I11.1,
C11orf91, RP11-262H14.5, CORO6, CX3CL1, PRSS53, PIK3R5, FGR, ARAP2, RP11-34P13.16, ANKRD39, RNF166, PPP1R13L, GGT1, PILRB, ALOX5AP, IMPDH1P10, SLC9A5, ANKRD23, TCAF2P1, ASIC4, CTD-2521M24.13, HES4, CYBC1, MRPL57, DPH7
